Gene set: Glucose Repression WP2836
Species: Saccharomyces cerevisiae
Database: YeastEnrichr library WikiPathways 2018
Set type: genes taking part in a curated pathway

Genes (11):
SNF1, SNF4, HXT7, TOS1, GAL83, ELM1, SIP2, SAC1, REG1, GLC7, SIP1
